# agonadal

Organism: Mus musculus
Source: Mouse Genome Informatics, Mammalian Phenotype annotations of single-gene genotypes

denoting the absence of gonads

Genes whose perturbation gives this phenotype (7):
- Cbx2 (chromobox 2): Cbx2<tm1Ykf>/Cbx2<tm1Ykf> PMID:9641679
- Emx2 (empty spiracles homeobox 2): Emx2<tm1Sia>/Emx2<tm1Sia> PMID:9165114
- Lhx1 (LIM homeobox protein 1): Lhx1<tm1Bhr>/Lhx1<tm1Bhr> PMID:7700351
- Lhx9 (LIM homeobox protein 9): Lhx9<tm1Lmgd>/Lhx9<tm1Lmgd> PMID:10706291
- Nr5a1 (nuclear receptor subfamily 5, group A, member 1): Nr5a1<tm1Enl>/Nr5a1<tm1Enl> PMID:8563022; Nr5a1<tm1Jmi>/Nr5a1<tm1Jmi> PMID:7479914; Nr5a1<tm1Klp>/Nr5a1<tm1Klp> PMID:8187173; 2 more
- Osr1 (odd-skipped related transcription factor 1): Osr1<tm1Jian>/Osr1<tm1Jian> PMID:16223478
- Wt1 (WT1 transcription factor): Wt1<tm1Mlh>/Wt1<tm1Mlh> PMID:18040647

Further genes annotated to more specific terms (10):
- Cpeb1 (cytoplasmic polyadenylation element binding protein 1)
- Cyth4 (cytohesin 4)
- Fkbp4 (FK506 binding protein 4)
- Kiss1r (KISS1 receptor)
- Mad2l2 (MAD2 mitotic arrest deficient-like 2)
- Nhlh2 (nescient helix loop helix 2)
- Pbx3 (pre B cell leukemia homeobox 3)
- Penk (preproenkephalin)
- Tet1 (tet methylcytosine dioxygenase 1)
- Trp63 (transformation related protein 63)

Identifier: MP:0005644
Parent terms: is a absent sex gland; is a abnormal primary sex determination
Child terms with annotated genes: absent ovary (13); absent testes (11)
